microRNA set: negative regulation of release of cytochrome c from mitochondria (GO:0090201)
Species: Mus musculus
Database: miEAA, GO Annotations indirect mature

microRNAs (52):
mmu-miR-181b-5p, mmu-miR-195a-5p, mmu-miR-3087-3p, mmu-miR-342-5p, mmu-miR-692, mmu-miR-101a-3p, mmu-miR-30b-3p, mmu-miR-182-5p, mmu-miR-3470b, mmu-miR-329-3p, mmu-miR-18a-5p, mmu-miR-712-5p, mmu-miR-3067-5p, mmu-miR-686, mmu-miR-129-5p, mmu-miR-199a-3p, mmu-miR-343, mmu-miR-155-5p, mmu-miR-125b-5p, mmu-miR-15a-5p, mmu-miR-216b-5p, mmu-miR-494-3p, mmu-miR-29b-1-5p, mmu-miR-133a-3p, mmu-miR-362-5p,
mmu-miR-674-5p, mmu-miR-3064-5p, mmu-miR-214-3p, mmu-miR-3473d, mmu-miR-3085-3p, mmu-miR-1a-3p, mmu-miR-29b-3p, mmu-miR-34b-5p, mmu-miR-29a-3p, mmu-miR-149-5p, mmu-miR-3072-3p, mmu-miR-497a-5p, mmu-miR-384-3p, mmu-miR-3090-5p, mmu-miR-1896, mmu-miR-346-3p, mmu-miR-466i-3p, mmu-miR-16-5p, mmu-miR-362-3p, mmu-miR-3065-5p, mmu-miR-3113-5p, mmu-miR-3971, mmu-miR-1906, mmu-miR-709, mmu-miR-15b-5p,
mmu-miR-150-5p, mmu-let-7b-5p
